Compound: N-phenylacrylamide
Species: Homo sapiens
Database: Probes & Drugs

Targets (6):
- CAVIN4 (caveolae associated protein 4): covalent
- MURB: covalent
- MURD: covalent
- METAP1 (methionyl aminopeptidase 1): covalent
- MURE: covalent
- TGM2 (transglutaminase 2): covalent; biochemical pActivity 4.37
